cfa-miR-8890
Canis lupus familiaris, miRDB v6.0

Method: targets predicted by MirTarget, scored from 50 to 100; a score above 80 is most likely real

Predicted targets, score 80 to 90 (23):
ABL2, BAALC, ECM2, EDN3, ETAA1, HTRA4, LUC7L3, LYPD8, MAP3K2, MOGAT3, NXPH1, OSMR, PLPPR4, PMP22, PTBP1, RSPH1, SDHAF2, SLC5A9, SNX3, SREK1IP1, SRSF1, TMEM47, TRPM8

Predicted targets, score 90 to 100 (8):
CREBL2, LOC486445, SENP8, RPGRIP1L, NFYB, CAPZA1, H3C7, PPP1R18

Transcript models since retired from RefSeq, score 80 or more (32):
XM_003640011, XM_005615996, XM_005617584, XM_005627102, XM_005627767, XM_005629021, XM_005629022, XM_005629432, XM_005632338, XM_005632339, XM_005632971, XM_005638713, XM_005641568, XM_014109920, XM_014113131, XM_014113132, XM_014114809, XM_014118556, XM_014119203, XM_014119673, XM_014119674, XM_014119676, XM_014119677, XM_014119679, XM_014120694,
XM_014120695, XM_014121130, XM_014121374, XM_014122479, XM_549255, XM_843180, XM_856960
